Gene-disease associations from all sources, text mining included, DisGeNET
Organism: Homo sapiens

BASAL CELL CARCINOMA, SUSCEPTIBILITY TO, 7: TP53
BASAL GANGLIA CALCIFICATION, IDIOPATHIC, 4: PDGFRB
BASAL GANGLIA CALCIFICATION, IDIOPATHIC, 5: PDGFB
BASAL GANGLIA CALCIFICATION, IDIOPATHIC, 6: XPR1
BASAL LAMINAR DRUSEN (disorder): CFH, FBLN5, CFB, COL15A1, ARMS2
BASEL-VANAGAITE-SMIRIN-YOSEF SYNDROME: MED25
BB leprosy: CXCL10
BCHE, FLUORIDE 2 PHENOTYPE: BCHE
BCHE, H VARIANT PHENOTYPE: BCHE
BCHE, J VARIANT PHENOTYPE: BCHE
BCLC Stage A Hepatocellular Carcinoma: AFP, ALB
BENT BONE DYSPLASIA SYNDROME: FGFR2, FGF2, TP53
BERNARD-SOULIER SYNDROME, TYPE A1: CHRNE, GP1BA
BERNARD-SOULIER SYNDROME, TYPE A2, AUTOSOMAL DOMINANT: GP1BA, CHRNE
BERYLLIUM DISEASE, CHRONIC, SUSCEPTIBILITY TO: HLA-DPB1
BEST VITELLIFORM MACULAR DYSTROPHY, MULTIFOCAL (disorder): ERG, BEST1
BESTROPHINOPATHY: BEST1
BETA-GLUCOPYRANOSIDE TASTING: TAS2R16
BETA-HEXOSAMINIDASE A, PSEUDODEFICIENCY OF: HEXA
BETA-KNOSSOS-THALASSEMIA: HBB
BETA-MALAY-THALASSEMIA: HBB
BETA-PLUS-THALASSEMIA, DOMINANT: HBB
BETA-SHOWA-YAKUSHIJI THALASSEMIA: HBB
BETA-THALASSEMIA INTERMEDIA, DOMINANT: HBB
BETA-THALASSEMIA, LERMONTOV TYPE: HBB
BETHLEM MYOPATHY 1, AUTOSOMAL RECESSIVE: COL6A2
BETHLEM MYOPATHY 2: COL12A1
BILE ACID SYNTHESIS DEFECT, CONGENITAL, 5: ABCD3
BILE ACID SYNTHESIS DEFECT, CONGENITAL, 6: ACOX2
BIPOLAR AFFECTIVE DISORDER, SUSCEPTIBILITY TO: TPH2
BIRBECK GRANULE DEFICIENCY: CD207
BIRK-LANDAU-PEREZ SYNDROME: SLC30A9
BJORNSTAD SYNDROME WITH MILD MITOCHONDRIAL COMPLEX III DEFICIENCY: BCS1L
BK virus infection: HLA-C, IFNG
BLADDER CANCER, TRANSITIONAL CELL, SOMATIC: KRAS
BLEEDING DISORDER, PLATELET-TYPE, 13, SUSCEPTIBILITY TO: TBXA2R
BLEEDING DISORDER, PLATELET-TYPE, 15: ACTN1
BLEEDING DISORDER, PLATELET-TYPE, 18: RASGRP2
BLEEDING DISORDER, PLATELET-TYPE, 19: PRKACG
BLEEDING DISORDER, PLATELET-TYPE, 20: SLFN14
